Relations of Homo sapiens ABCA10 in curated interaction databases, through Pathway Commons

ABCA10 interacts with ABCA6 (BioGRID) [PMID 33961781]; ABCA9 (BioGRID/HPRD) [PMID 11003644, 33961781]; AIMP2 (HPRD) [PMID 12819782]; CCNH (HPRD) [PMID 11239393]; CELF1 (HPRD) [PMID 16169070]; CHD3 (HPRD) [PMID 16169070]; COPS5 (IntAct/BioGRID) [PMID 21145461]; CRMP1 (HPRD) [PMID 16169070]; CUL4A (IntAct/BioGRID) [PMID 21145461]; GTF2H1 (HPRD) [PMID 11239393]; HNRNPF (HPRD) [PMID 11003644]; HNRNPH1 (HPRD) [PMID 11003644]; IMMT (HPRD) [PMID 11239393]; MYOC (HPRD) [PMID 16289162]; POTEF (BioGRID) [PMID 33961781]; PRKN (BioGRID) [PMID 35256949]; PTBP1 (HPRD) [PMID 11003644]; PUF60 (HPRD) [PMID 10882074]; SMN1 (HPRD) [PMID 10734235]; SMN2 (HPRD) [PMID 10734235]; TLE1 (HPRD) [PMID 16169070]; VIM (HPRD) [PMID 16169070].